Organism: Homo sapiens
Source: Enrichr library Rare Diseases GeneRIF ARCHS4 Predictions
Set type: genes associated with a disease
Resource: https://www.ncbi.nlm.nih.gov/gene/about-generif

Genes (200):
MINK1, DAAM2, GJB5, RAP1GAP, RAB25, PGLYRP3, KIF5A, NCCRP1, IL20RB, TGM1, COL17A1, GSDMA, KRT1, ATP1B2, ATP1A2, DEFB4B, FAIM2, FLG, KCNJ9, GSDMC, SPRR1B, FOXN1, CALML5, GFAP, KRT6A,
MTSS2, DSG3, PKP3, NCS1, ALOX12B, WFDC5, FAT2, LY6G6C, GJB6, LCE2A, SACK1B, IVL, ALDH3B2, SERPINB13, DSC1, HR, LCE1F, WFDC12, FGFBP1, SEPTIN4, LCE3D, TPO, S100A7A, S100A7, LORICRIN,
KRT17, CAPNS2, PPL, TG, TSHR, DSP, CSTA, LGALS7B, IL36G, PRNP, KRT16, TOM1L2, SPINK5, ASPRV1, CDH3, DSC3, NDRG1, LCE6A, ASPNAT, KRT75, MTRNR2L2, CASP14, SULT2B1, KLK5, DMKN,
PKP1, SERPINB4, ADGRF4, KRT6B, SYN1, NECTIN1, KRT5, COL9A3, LCE2D, BPIFC, PITPNM3, FERMT1, LAD1, KLK8, TEF, ANXA8L1, PLA2G4E, TMEM235, DSG1, GPRC5B, GNAO1, SPRR2F, FLG2, LYPD3, GJB2,
FGF1, KRT14, KPRP, ZNF750, DEFB4A, SBSN, GRHL3, KLK7, PERP, S100A14, SPRR2G, PI3, SERPINB5, IFFO2, A2ML1, AQP4, IRF6, KLK10, LCE1E, B3GAT1, DNAJB2, TPPP, DUOXA1, CERS3, PLCH2,
PGLYRP4, PAQR6, ALOXE3, SPRR2B, MBP, SPRR2D, IL36RN, GABBR1, TGM3, NDRG2, PLA2G4D, KRT10, CDSN, ABCA12, PTHLH, SLC1A2, KRT6C, AQP3, KRT16P3, ARHGEF4, GPR37L1, LGALS7, GJB3, RAPGEF4, SPRR1A,
CELSR2, PLA2G2F, FAM25A, GPR87, THRA, SDC1, LCE2B, SLURP1, KPLCE, LY6D, SCD5, CRYBG2, TMPRSS11D, LCE1C, CTC-518B2.8, PNLIPRP3, LGI3, LYNX1, FABP5P7, JUP, HCN2, FBXO2, RP1-20N18.10, KRTDAP, CALML3,
SACK1C, SLC25A23, SERPINB12, FOXE1, LCE2C, CWH43, PLEKHB1, MTURN, ARHGEF37, KLK13, LCE1A, ABCA2, SFN, BCL2L2, PCDHGC3, CTD-2182N23.1, SPRR2A, CNFN, RHCG, TP63, PPP2R2C, DSC2, TRIM29, CLCA2, SPRR2E

Gene set: Mondini Dysplasia
